Organism: Mus musculus
Source: MSigDB 2026.2.Mm, GO biological process

Members (7):
Alyref, Eral1, Imp4, Mcat, Mterf4, Noa1, Wrap53

Set: GOBP_RNA_FOLDING
RNA folding
Exact source: GO:0034337
